nuclear type mitochondrial complex I deficiency 29
Homo sapiens, Alliance of Genome Resources disease annotations

A nuclear type mitochondrial complex I deficiency that has material basis in homozygous or compound heterozygous mutation in the TMEM126B gene on chromosome 11q14.1.

Identifier: DOID:0112084
Synonyms: MC1DN29; TMEM126B-RELATED CONDITION
Parent terms: is a autosomal recessive disease; is a nuclear type mitochondrial complex I deficiency
Evidence codes: IAGP association of genotype and phenotype

Associated genes (1):
- TMEM126B (transmembrane protein 126B): implicated, IAGP
